Organism: Danio rerio
Source: ZFIN single-gene phenotypes, by affected structure or process
Aspect: zebrafish anatomy

Genes whose perturbation gives this phenotype (5):
- ezrb (ezrin b): (bleb increased amount) WT + MO2-ezrb ZDB-PUB-101222-18; (lamellipodium decreased amount) WT + MO2-ezrb ZDB-PUB-101222-18; (filopodium decreased amount) WT + MO2-ezrb ZDB-PUB-101222-18; 2 more
- foxa3 (forkhead box A3): (morphology) WT + MO1-foxa3 + MO2-foxa3 ZDB-PUB-101222-49
- myo1b (myosin IB): (bleb increased amount) WT + MO1-myo1b ZDB-PUB-101222-18
- ppp1r12a (protein phosphatase 1, regulatory subunit 12A): (lamellipodium decreased amount) WT + MO3-ppp1r12a ZDB-PUB-101222-18; (filopodium decreased amount) WT + MO3-ppp1r12a ZDB-PUB-101222-18; (bleb increased amount) WT + MO3-ppp1r12a ZDB-PUB-101222-18
- tdgf1 (teratocarcinoma-derived growth factor 1): (increased thickness) tdgf1<m134/m134> (AB) ZDB-PUB-970210-6

Phenotype: anterior axial hypoblast
Anterior portion of the axial hypoblast.
Identifier: ZFA:0000004
Synonyms: pre-polster
Parent terms: is a anatomical entity; is a portion of tissue; part of axial hypoblast
